# renal tubular acidosis

Organism: Mus musculus
Source: Mouse Genome Informatics, Mammalian Phenotype annotations of single-gene genotypes

a clinical syndrome characterized by the inability to acidify urine

Genes whose perturbation gives this phenotype (9):
- Slc4a4 (solute carrier family 4 (anion exchanger), member 4): Slc4a4<tm1.1Slin>/Slc4a4<tm1.1Slin> PMID:21228764
- Ca2 (carbonic anhydrase 2): Car2<n>/Car2<n> PMID:3126501; Car2<tm1(KOMP)Vlcg>/Car2<tm1(KOMP)Vlcg> PMID:25143453
- Slc26a7 (solute carrier family 26, member 7): Slc26a7<tm1Sole>/Slc26a7<tm1Sole> PMID:19723628
- Slc9a3 (solute carrier family 9 (sodium/hydrogen exchanger), member 3): Slc9a3<tm1Ges>/Slc9a3<tm1Ges> PMID:9662405
- Foxi1 (forkhead box I1): Foxi1<tm1Sven>/Foxi1<tm1Sven> PMID:15173882
- Slc12a7 (solute carrier family 12, member 7): Slc12a7<tm1Tjj>/Slc12a7<tm1Tjj> PMID:11976689
- Gpr4 (G protein-coupled receptor 4): Gpr4<tm1Mglg>/Gpr4<tm1Mglg> PMID:26068853
- Rhcg (Rh family C glycoprotein): Rhcg<tm1Ibmm>/Rhcg<tm1Ibmm> PMID:19020613
- Slc4a5 (solute carrier family 4, sodium bicarbonate cotransporter, member 5): Slc4a5<tm1.1Boet>/Slc4a5<tm1.1Boet> PMID:22082831

Identifier: MP:0000525
Parent terms: is a abnormal kidney physiology; is a acidosis
